Organism: Homo sapiens
Source: ChEA3 tissue library, retina
Content: genes co-expressed with the factor in samples of this tissue

Co-expressed genes (300):
CHD2, SLC12A6, PIAS1, TBC1D24, HELZ, CECR2, LRRC37B, CHD6, ARIH1, LRRC37A2, MYT1, HERC1, DNAAF9, ZNF624, ITSN1, ZSCAN29, TMOD2, STARD9, PHLPP1, ZNF821, BPTF, RHBDL3, ZKSCAN2, LRRC37BP1, ZNF776,
KANSL1, NHS, HUNK, ABAT, SEPTIN6, RALGAPA2, MYO9A, LRRC49, NEXMIF, CELF4, DYRK1A, ZNF418, SUZ12P1, CBFA2T2, TAOK1, SOCS7, CEP95, SETBP1, PARP6, ZNF594, PAK3, VEZF1, ATCAY, RELCH, CTCF,
PAK5, CLASP1, FAM168A, VPS13C, MSI2, FAM219B, PPM1E, POLI, ZNF382, ZNF253, ZFP14, RHOT1, ZNF516, TM2D3, ZNF549, RFX7, ZNF532, RP11-382A20.3, ARK2C, AGO4, CACNG5, SLTM, DSCAM, TP53BP1, ARID4A,
ZNF780B, ZNF135, CNTNAP4, KMT2E, ATRX, BRWD3, ZNF423, SECISBP2L, ZNF491, EPB41, NF1, NFATC3, RBBP6, PHF21A, NLGN4X, PPM1D, NKD1, PRPSAP2, KCTD15, KIF1B, WNK3, MATCAP1, CHD9, IGF1R, PPFIA2,
ZNF397, SUGP2, NOL4, AFG3L1P, ZNF577, DMXL2, CDH20, UNC13A, CCP110, CSNK1G1, CLASP2, PCYT1B, EML1, ATP9A, DCTN5, BRWD1, TOX3, CDK5R1, GPRASP3, TENM1, ZNF24, ANP32A, ADARB1, VSTM2B, SPTAN1,
ZNF737, SRRM4, WDR73, PIPOX, NCBP3, PREX1, SIN3A, PIK3C3, BSPH1, MTMR4, ZNF606, PCDH19, SPG11, TCF12, ZNF528, MED13, ZNF507, GABPB1, NLK, RALGPS1, GPM6B, ZDHHC8BP, SH2D7, TTC3, GRIA1,
TTBK2, RRN3P1, ATG2B, DOP1A, ZNF521, TCF4, MTMR3, CRKL, MYO15B, CDH7, SON, ZNF136, ASTN1, ARMCX4, ZNF559-ZNF177, GPATCH8, NCOR1, PCLO, ATOSA, PEG3, RORA, GABRB3, KDM5B, EZH1, HEATR5B,
ZIM2, ZNF160, CELF6, LGI4, TARS3, ZNF558, MAST1, GSE1, CADM3, SALL3, HMGN1, INTS6L, CBLN1, ZNF529, PLEKHM3, TBX2, AFF2, ZNF841, PRDM2, DZIP3, ZNF641, FBXL20, WASH5P, DIP2A, ZNF417,
ARID3B, KAT6B, LRRC28, ZNF536, TRAK1, MARF1, GON4L, RP11-437B10.1, TRIM44, NCOA6, GRK3, MAPRE2, TLK2, ZNF587, TRIM9, YPEL1, TRIB2, HYDIN2, ANKS1A, NSG2, ZNF23, ESRRG, ZNF792, MPO, RND2,
TNRC6C, ASXL3, LARGE1, RSKR, OTUD7A, ST8SIA3, GLRA2, VPS36, HERC2, EPB41L5, SCAND2P, ADCY1, RBM39, ZNF334, TUBGCP4, HERC2P9, VSX2, MAPT, POGZ, FAN1, ZNF254, TRPV1, RNF112, ZNF337, AP3B2,
PHF8, SEZ6L, ZC3H14, RBM33, MLLT6, SCN3B, FGF14, GABBR1, MGAT3, CAMKK1, USP43, DET1, TAF1, ZNF880, GRIPAP1, ZNF134, DIPK1C, DDX17, PAFAH1B1, MAP3K13, YLPM1, RAB11FIP4, ZNF778, RALGPS2, NCAM1,
RTTN, ZFP1, ZNF616, KDM6A, DLG2, LETM1P2, SMG1, BACH2, C3orf70, NEUROD1, SETD2, GPATCH2L, CTC1, KCNAB3, SAMD14, CACNA2D2, NPEPPS, ULK2, HMG20A, ZNF83, BRD7, LYSMD4, ZNF772, LATS1, PRKACB

Transcription factor: ZNF609 (zinc finger protein 609)
